Organism: Candidozyma auris
Source: Gene Ontology annotations
Aspect: cellular component
Evidence codes: IEA electronic annotation

Genes annotated directly (2):
- B9J08_003381: part of, IEA
- B9J08_003757: part of, IEA

GO term: Mis6-Sim4 complex
A protein complex that forms part of the inner kinetochore, which is involved in the loading of the centromeric histone h3 variant CENP-A onto centromeres and in centromere specific heterochromatin formation. The complex contains about 12 proteins, of which two are known as Mis6 and Sim4 in S. pombe and CENP-I and CENP-H in human.
Identifier: GO:0031511
Synonyms: Mis6-Mal2-Sim4 centromere complex; Sim4 complex
Parent terms: is a protein-containing complex; part of inner kinetochore
